microRNA set: lateral sprouting from an epithelium
Species: Homo sapiens
Database: miEAA, miRPathDB GO Biological process mature

microRNAs (4):
hsa-miR-516a-3p, hsa-miR-4667-5p, hsa-miR-4700-5p, hsa-miR-8089
